IKBKE (inhibitor of nuclear factor kappa B kinase subunit epsilon)
Homo sapiens, KEA3, Cheng.PPI library

Content: binding partners compiled by Cheng and colleagues

Interacting proteins (335):
TARS1, SNRNP200, SLK, PRDX5, MYL6, PFDN2, TUBA3C, RPL32, COTL1, TICAM1, LYPLA1, RPS9, PSMD7, PNP, ACOT13, PSMD2, RPS14, VDAC3, CACYBP, G3BP1, CYRIB, RPL31, POLR2H, PAK1, BCL7B,
HSP90AB1, TAX1BP1, UBE2N, SND1, SUMO1, TBK1, ATP5PB, NAA20, TTLL12, SPTAN1, ECHS1, SSB, TPD52L2, SAR1A, STRAP, BTF3, RUVBL1, HADHA, FABP5, MCM2, RAB5C, PDIA4, PML, TWF1, LTA4H,
PDCD6IP, BPNT1, RPL18A, NUDT21, MRPS14, IRF3, RPL36, PDIA6, CAPZB, MLEC, PPP2CB, CALM1, SNRPA1, GRB2, DLST, PRPF19, RBBP7, LARS1, VAMP3, AK2, PFDN5, CYLD, TFAM, ETFB, KARS1,
SFXN1, UQCC2, MSN, DNAJB1, STIP1, DDX5, LAGE3, PPP2R1A, PSMB3, VMA21, SNRPB2, PCBP1, TALDO1, TSN, CCT5, PHB2, PDHB, KIF11, SUMO2, PPP4C, AP1S1, IGF2BP1, SF3A1, DDT, XIAP,
THOP1, UCHL1, HMGCS1, TOMM34, RRM1, MYH10, MYL12A, FH, RAB21, COPS2, PGRMC1, RDX, RAB14, PSMD1, GSPT1, OTUB1, SRM, FGFR2, SMARCA4, LRRC59, TANK, SMARCC1, GLOD4, SIKE1, HSPA8,
TRIM28, TSNAX, TMED9, RPL23A, SMC4, ACP1, PSME3, PARP1, RPS11, EIF3A, PSMD6, CYCS, UBE2M, IKBKG, RBM8A, TAGLN2, CLIC1, ROCK2, PLP2, EIF3D, SUMO3, EPRS1, PSMA7, PSMA1, NCDN,
MZT2B, ERP29, CTPS1, TFRC, PDCD5, LGALS3BP, PRKCSH, EEF1D, RANBP1, PSMC6, SNX3, UBE2I, TKT, NAP1L1, TRAF2, CSTF3, XPO5, EMC3, GLRX3, ASNS, SEC23B, EIF3M, RAB5A, PTRH2, PA2G4,
PABPC4, MRPL14, RPN1, NCBP2, PSMD14, HDAC8, EIF4H, MANF, ADSS2, GMPS, TBKBP1, ETFA, COX4I1, RPS19, MIX23, UGGT1, MAT2A, PFDN1, PFAS, MYH9, APRT, TPM3, NAA15, HNRNPC, SYNCRIP,
HSPA9, RAB7A, CDKN2A, EIF2S3, ACTG1, NASP, PSMC4, SHMT2, PSMB6, UBA2, TNIP1, YARS1, ETF1, SF3B1, RPL22, NFKBIA, EZR, MYO6, TRIM27, TPD52, CBR1, NUDT5, NARS1, TUBB, TPT1,
PGRMC2, DDX21, MAFB, AKR1B1, CRYZ, CHUK, EIF4G1, KIF5B, RPL3, RAB11A, ERG28, PABPC1, CASP7, ISYNA1, DCTN2, HNRNPH1, CCAR2, TUBB4A, PSME2, MRPL12, PGD, VDAC1, GNB2, STING1, IKBKB,
SET, RARS1, SSR1, PDXK, MTPN, ACLY, RELA, IMPDH2, PCMT1, FHL1, IRF5, TNFAIP3, DSTN, GLO1, GARS1, AZI2, SPTBN1, PSMD3, MAVS, PSMC2, SDHB, BCAP31, TBCA, RPS16, HPRT1,
HSDL2, PSMB4, MAD2L1, CKMT1A, MIF, ATIC, PSMD12, HSP90AA1, DSTYK, H2BC4, TMEM33, ATP5PO, RUVBL2, DAD1, EIF5, KTN1, PSMB1, FKBP5, HDAC2, PFKL, SOD2, MAPRE1, CISD2, SBDS, CNPY2,
PLS3, DSP, PPIB, PTGES3, DDX3X, RHOC, DCPH1, LRPPRC, PSMA2, STK16, SAE1, PSMA6, NTMT1, ZC3H15, HNRNPM, HYOU1, PCNA, NAA10, NAPA, SRP14, VCP, SEC22B, SERBP1, HSPE1, SDHA,
ST13, RPS3A, NPM1, ANXA2, TRMT112, AIMP1, UBE2V1, GMFB, CAPZA1, EEF1B2
